Organism: Homo sapiens
Source: Harmonizome dataset TISSUES Text-mining Tissue Protein Expression Evidence Scores
Set type: tissue
Association: protein-tissue associations from automated text-mining of biomedical literature
Measurement: association by text-mining

Genes (790):
SFTPC, SFTPB, PROS2P, SFTPD, FGF7, ABCA3, AQP5, NKX2-1, SCGB1A1, ALB, TNF, TMEM54, FN1, TGFB1, MUC1, SOD2, CXCL8, CSN2, IL1B, CAT, CASP3, ICAM1, NAPSA, DNAH8, LPCAT3,
DNTT, CLDN18, PCNA, CCL2, AGER, CDH1, ELN, SCNN1A, SFTPA2, MMP9, MMP2, SFTPA1, CAV1, CSF2, ELANE, MMP12, MPO, CSN1S1, TLR4, FGF10, IL6, SLC34A2, TP53, HMOX1, CLDN4,
ALPP, LALBA, ALPG, ALPL, CCDC59, CLDN3, HPS1, PDPN, SMAD2, SEC14L3, PTHLH, TSPO, AKT1, INS, SCNN1B, FASLG, GLB1, BAX, CD68, CFTR, OCLN, CD4, PLA2G1B, GPX1, ACE2,
SMAD3, TF, RAB38, CCL3, KRT18, FGF1, TLR2, GPX4, MMP1, SERPINE1, GPX5, SOD3, CD79A, IGF1, JUN, DECR1, TJP1, TIMP1, NFKBIA, LPCAT1, CYP1A1, FOXJ1, RELA, STAT5A, OGG1,
AKR7A3, VEGFA, FOXM1, STAT3, SERPINA1, PLG, AQP1, CCL26, LTF, KRT8, CKAP4, ITGAM, ACP3, ACE, EDN1, CPM, AQP3, CXCL5, CDKN1A, CALCA, SCNN1G, AQP4, DDX27, SLPI, KRT14,
LYZ, CCN2, PTGS2, GSR, EGFR, GJA1, FCN1, PRR12, IL1A, CTSH, CHKA, IFNL1, FTH1, CD44, PLAU, CLDN5, CASP9, CD34, LAMB2, CXCL10, ASNS, F3, CCL24, PRLR, C5AR1,
BLOC1S6, FOXA2, PRDX6, NFE2L2, TNC, FTL, ARL14, CXCL2, PPARG, CYP2B6, NOS3, MMP7, TGFBR1, SFTA3, ADGRF5, RETNLB, CLDN7, GSTA1, GPR162, TNFRSF1A, HBA2, NEDD4L, VCAM1, FLT1, HBA1,
MET, GSTA3, KRT7, GSTA2, IL10, MMP14, CCR2, PI3, SRC, GSTA4, CAV2, CXCL1, TXN, SFTA2, FGF2, CEBPD, HMGB1, GCLC, CCND1, NID1, HRAS, SEBOX, ASPH, ECI1, ESR1,
SMAD7, PCLAF, ELF5, GGT1, S100A8, INTS12, THBD, ANXA7, TGFBR2, TIMP2, IGFBP2, CYP2E1, CASP8, LRP2, S100A4, PTGER4, GCSH, SERPINH1, KRT19, HOXB5, FOXA1, PDGFB, GABRP, NR3C1, TGFB3,
GATA6, EGR1, ZNFX1, TSC2, CTSD, CTSB, AREG, MAPK8, HIF1A, GSTCD, ATP11A, FCN3, KRT5, UQCRFS1, PRL, MDK, DDIT3, S100A9, WWC2, GPX3, FGFR2, SPAG17, CCL5, ITGAL, P2RX7,
LRRN4, PGR, ADM, MMP3, FLCN, XBP1, PLTP, RLIM, MRC1, P2RX4, KRAS, FCN2, PIGR, NPPA, FBLN5, RGMB, TAC1, LAMP3, CTSS, FOSL1, IVNS1ABP, RBMY1F, BCL2, NOTCH1, ANXA2,
KLC2, NOS1, SHH, PRDX1, CEACAM6, CH25H, LGALS7, CSN3, CYP20A1, CDON, F2RL1, STAM, GRP, HSPA4, MAPK14, CLDN1, ABCA1, CBLC, FASN, POR, ATP6V1C2, ELMOD2, BMP4, LGALS3, SAMD3,
ERN1, GUSB, BCL2L1, HP, STK40, CXCR2, RIGI, LAMP2, PRMT2, ACO2, DCN, NOS2, HPR, LTBP3, GAPDH, GRHL2, PDGFRA, RAC3, ACTB, RAC1, TOMM5, HTR7, ESR2, ADRB2, MYD88,
CCL13, SLC26A9, MME, LTBP2, CHD6, CYP1B1, SNAI1, CYP1A2, HTR4, SPP1, CDH2, GZMA, CLUH, LTBP4, TERT, ACTG1, MED27, MTOR, P2RY2, MIF, FOXP2, CAMK1G, CRYZ, C1orf174, TCF4,
COL26A1, CCR3, ANXA5, ARL5A, PCYT1B, ABCA12, EDNRA, PLA2G10, PDE4A, IGFBP5, ITGB6, F8, SLC16A13, SLC15A2, BCO2, XPNPEP1, GOT2, FTSJ1, ZCCHC7, RBMY1J, IGF2, IL1RN, LOX, ITGAE, CD163,
G6PD, NPC2, ITGA2, HPS4, GNPAT, TGFB2, CCL11, NRAS, FOXP1, LCN2, SULF1, MMP8, ANXA1, PALM2AKAP2, TLR3, NOTCH4, LTBP1, CLPTM1, SLC5A3, RPS21, HBEGF, TIMP3, KNG1, DMTF1, VWF,
ATF4, HSD17B11, TFRC, KLHL20, FOXF1, CRELD1, ECE1, AAK1, CCL4, COL1A2, RNASEH2A, CA6, KYAT3, CDIPT, FBN1, ETV4, FGFR4, CXCL9, GJB2, ERBB2, HPS6, AR, PLAGL2, NQO1, NOTCH3,
ENO2, KCNQ1, ATG9A, ASCL1, DCLK2, MAP2K6, HYAL3, AHR, APOA1, KDR, CARD17P, MMP13, ADAM17, MPHOSPH9, SP1, DDIT4, SLC38A4, DEFB1, STAT6, STAT1, LAMP1, SMPD1, PODXL, ALK, ERRFI1,
IFNA1, EPCAM, PTPN3, SLC16A8, SMAD4, SPRY1, KLC3, GSS, IGFBP3, UPK3B, PML, TLR5, PID1, SLC25A16, SELE, CD86, SELP, LEP, CSF2RA, PARP1, TJP2, SNX5, ANPEP, REL, HDAC9,
PGC, MAP3K14, GH1, STX2, SGK1, EZR, PTEN, NGLY1, IRF3, PTCH1, NRP1, VCAN, NR1I2, HNF4A, IL5, LRBA, TOMM40, RAB4B, EIF2AK3, LBX2, MCM8, RDX, PRF1, CADM1, NPC1,
TMPRSS2, ECT2, ACKR5, SYP, NLRC3, FSTL1, ZNF354B, MGAM, UNC13C, FGF9, CD36, PLA2G2A, C1S, CCL17, EPX, SZRD1, ALX4, ZHX2, NPS, MERTK, SLC22A17, SRGAP1, PGF, DNMT3B, ADA,
TLR9, MIXL1, VIP, HMGA2, BNIP3L, KYAT1, SNAP23, PDIA5, PLEKHO1, KL, LCLAT1, CRP, THOP1, BEGAIN, HTR6, VCL, BMPR1A, MIB1, FLOT1, WNT3A, PDE6G, CAPN2, EEA1, HSP90AA1, ERBB4,
RAD51AP1, CTNND1, TMEM38A, CRTAC1, PTAFR, HTR1E, CA2, CSHL1, NOP10, MX1, PLIN2, HEBP1, F2R, CCN1, CROT, SPAG16, HSD11B2, CHGA, HSD17B1P1, SRXN1, PPIG, KRT4, CTSE, CCR5, CTSK,
ILK, MSN, ULK2, SH3GLB1, ABHD2, SCP2, DOK3, ANXA4, LYNX1, NFE2L3, TMPRSS11D, LRRC38, SCGB3A2, HIF3A, DUOX1, AADAT, EIF3E, S100A3, S100A5, TSC1, DHRS2, NT5C, NHLRC1, CDC34, NSF,
ABO, CNDP1, HSPA4L, ANKK1, PDIA6, PPA2, CLEC1B, GLRX3, GPX2, KAT8, DYRK1A, SREBF1, ANXA8, SLC35A1, SLC4A2, NDST1, QSOX1, NKRF, UBA1, EPM2A, DST, C3orf18, PANK2, S100A2, GBE1,
SCPEP1, SUOX, GLTP, BCS1L, HSPD1, ALDH3A1, S100A1, TICAM2, FKTN, CNGA1, CRYGD, IGF2BP3, CAV3, CPVL, FOXF2, NCK2, HACD3, TERF1, HEXB, S100A12, B2M, VCP, APCS, S100A6, HMOX2,
AMACR, UMOD, CUBN, TM4SF1, SETD7, CDS2, MYL9, TGM1, ACRBP, SCN2A, LARS1, G6PC3, SPTLC2, CDSN, ADAMTS13, TTR, P4HB, KLHL17, CTSZ, AHSG, CCL20, MAPT, SCAP, HUNK, BRS3,
DGKZ, CFHR1, DGKA, ADORA2B, NAPA, AP1M2, CTNNAL1, TOB1, KLK3, HSP90B1, SPOCK2, AP2M1, RAB11FIP1, HOXB3, CCL18, SLC26A8, UNC13D, ROMO1, CRYAB, VAMP8, UNC13A, UNC13B, CCL8, RELN, NHP2,
NEDD8, PLB1, GLG1, LPO, IL33R, SLC16A5, METAP2, GFAP, DUOXA1, CHUK, DAG1, CLEC7A, LAMA5, GNGT2, GRK2, MMP19, SET, CARM1, CD74, TNFSF10, FCGRT, FLOT2, PRDX5, KIF5B, LYPD3,
SREBF2, MARK4, TRIM72, STING1, SPINT1, DDR2, NBPF1, STYK1, CD46, PARP15, TRIM22, F2RL3, PMP2, MECP2, AP3B1, NFKB2, BGN, KCNK2, LAMC2, BDH1, MRPL58, ICOSLG, SLC20A2, DSP, NDUFC2,
CXCR1, PSMB9, ATP1B1, IRF1, CYP3A43, RHOA, SLCO4C1, PSMB8, PTPRS, IGF1R, DSPP, GSTM4, MGAT5, CASP6, IL22RA2, SLC26A4, FBP1, KREMEN1, SPTB, CCNB2, PRDM2, PRSS8, ULK1, CHRNB4, NFIB,
ESRP1, MBOAT2, XDH, CYP2S1, PCYT1A, GLRX2, MX2, ARPC3, THBS1, FOXN4, CASP10, NTRK2, DDR1, DCLK3, GPRC5A

Gene set: alveolus
A tiny, thin-walled, capillary-rich sac in the lungs where the exchange of oxygen and carbon dioxide takes place. (BRENDA Tissue and Enzyme Source Ontology, BTO_0000060)
